Organism: Homo sapiens
Source: Human Phenotype Ontology gene annotations

Genes with this phenotype in their diseases (1):
- UFSP2 (UFM1 specific peptidase 2): hip dysplasia, Beukes type (OMIM:142669)

Phenotype: Wide proximal femoral metaphysis
Increased width of the proximal part of the shaft (metaphysis) of the femur.
Identifier: HP:0008783
Synonyms: Wide metaphysis of innermost thighbone
Parent terms: is a Wide femoral metaphysis; is a Abnormal proximal femoral metaphysis morphology
